maintenance of animal organ identity
Homo sapiens, Gene Ontology annotations

The process in which the identity of an animal organ is maintained. Identity is considered to be the aggregate of characteristics by which a structure is recognized.

Identifier: GO:0048496
Parent terms: is a negative regulation of cell differentiation; part of animal organ development
Aspect: biological process
Evidence codes: IEA electronic annotation; IMP mutant phenotype

Genes annotated directly (5):
- PKP2 (plakophilin 2): involved in, IMP PMID:22889254
- NPHP3 (nephrocystin 3): involved in, IMP PMID:12872122; IEA
- IQCB1 (IQ motif containing B1): involved in, IMP PMID:15723066
- USH2A (usherin): involved in, IMP PMID:15671307
- ADGRV1 (adhesion G protein-coupled receptor V1): involved in, IMP PMID:15671307
